Riseriellus occultus: curated Gene Ontology annotations
Source: UniProt-GOA
Evidence codes: ISS sequence or structural similarity

extracellular region (cellular component, GO:0005576)
- P0DQT0 (Nemertide alpha-8): located in, ISS
